GO term: cellular response to molecule of bacterial origin
Species: Homo sapiens
Database: Gene Ontology annotations
Description: Any process that results in a change in state or activity of a cell (in terms of movement, secretion, enzyme production, gene expression, etc.) as a result of a stimulus by molecules of bacterial origin such as peptides derived from bacterial flagellin.
Identifier: GO:0071219
Synonyms: cellular response to bacteria associated molecule; cellular response to bacterial associated molecule; cellular response to bacterium associated molecule
Parent terms: is a response to molecule of bacterial origin; is a cellular response to biotic stimulus
Child terms with annotated genes: cellular response to bacterial lipoprotein (10); cellular response to lipopolysaccharide (183); cellular response to lipoteichoic acid (8); cellular response to peptidoglycan (6)
Aspect: biological process
Evidence codes: IDA direct assay; IEA electronic annotation; IMP mutant phenotype; ISS sequence or structural similarity

Genes annotated directly (8):
- WNT5A (Wnt family member 5A): involved in, IEA
- TNF (tumor necrosis factor): involved in, IEA
- NR1I2 (nuclear receptor subfamily 1 group I member 2): involved in, ISS (part of intestinal epithelial structure maintenance); IEA
- FZD5 (frizzled class receptor 5): involved in, IDA PMID:16601243
- CD14 (CD14 molecule): involved in, IDA in interaction with taxon 257314 PMID:15039339
- CYRIB (CYFIP related Rac1 interactor B): involved in, IMP PMID:31285585; IEA
- AHR (aryl hydrocarbon receptor): involved in, IDA (part of negative regulation of inflammatory response) PMID:29454749
- ACOD1 (aconitate decarboxylase 1): involved in, ISS

Further genes annotated to more specific terms (189):
MIR342, TBXA2R, IL24, GHSR, NUGGC, PLSCR4, TNIP3, NR1H3, MIR146A, SLC7A5, MALT1, PF4, CX3CR1, PPM1E, NR1D1, B2M, IRGM, LDOC1, CXCL13, ARID5A, EFNB2, PTPN22, MIR224, NR1H4, NLRP3,
GBP2, GSK3A, MIR19A, PYCARD, TNIP1, MEF2C, CD6, EPHB2, TICAM1, GIT1, IL37, BCL10, DEFB124, UPF1, CARD16, PLCG2, IL18, CASP1, AKAP8, LY96, TREM2, STAP1, TNFSF4, GSTP1, CD36,
MIR187, ADAMTS13, RARA, MMP3, TSPO, AXL, MTDH, ABCA1, HMGCS2, TLR6, TICAM2, MAPK14, CCL27, NFKBIZ, DEFB131A, IL38, GBP5, CDK19, ZC3H12A, CTR9, TNFRSF1B, PAF1, PPBP, IL36B, MIR766,
MAP2K3, TRIM41, OPRK1, MIR140, XBP1, HMGB1, HDAC5, CXCL10, CHMP5, TRAF6, DAB2IP, CCL28, MIR105-1, ANKRD1, IL36RN, IRAK2, HCK, RHOA, IL36A, MAPK8, IL18R1, RELA, CD180, NFKB1, ADAM9,
LYN, PF4V1, PLAA, MMP8, CEBPE, NFKBIL1, SBNO2, HAVCR2, IL36G, CSF3, TNFRSF1A, MIR20A, TNIP2, CXCL6, CTSG, IRAK1, MIR17, CXCL5, PDE4B, CAPN2, SERPINE1, GSK3B, PDCD4, MIR19B1, TLR1,
MMP9, HSP90AA1, PABPN1, IRAK3, IL1B, TLR4, EDNRB, SCARB1, CARD17P, HMGB2, MIR433, MIR128-1, ZFP36, IL18RAP, IRAK4, FCAR, CEBPB, IL10, MIR223, TLR2, VIM, LCN2, SHPK, LILRB1, LBP,
CXCL8, BPI, GATA1, HADHB, TLR9, ASS1, NLRP7, PPARD, TNFAIP3, MYD88, LILRB2, CASP7, SELENOS, CCL2, IL1A, NOD2, TLR10, KMO, CSF2, CCR5, CDC73, GFI1, IRF5, CXCL9, PTAFR,
JAK2, SPI1, CAMP, MIR21, CD68, GBP3, IL6, CACTIN, PRPF8, CD200, TIRAP, PRKCE, NFKBIB, PLSCR3
